Compound: PD230759
Species: Homo sapiens
Database: Probes & Drugs

Targets (8):
- CYP1A2 (cytochrome P450 family 1 subfamily A member 2): biochemical pActivity 6.3
- CYP2C19 (cytochrome P450 family 2 subfamily C member 19): biochemical pActivity 4.85
- CYP2C9 (cytochrome P450 family 2 subfamily C member 9): biochemical pActivity 5.0
- CYP3A4 (cytochrome P450 family 3 subfamily A member 4): biochemical pActivity 4.8
- EPHA4 (EPH receptor A4): biochemical pActivity 4.74
- MAPT (microtubule associated protein tau): biochemical pActivity 4.8
- TDP1 (tyrosyl-DNA phosphodiesterase 1): biochemical pActivity 4.8
- TGR: biochemical pActivity 4.55
